Structure: AVDL
Species: Caenorhabditis elegans
Database: WormBase anatomy annotations
Description: Ventral cord interneuron, synapses onto VA, DA, AS motorneurons; formerly called delta.
Identifier: WBbt:0003866
Parent terms: is a lateral ganglion left neuron; is a head neuron; is a AVD; is a embryonic cell

Genes expressed here (47):
- ace-2 (Carboxylic ester hydrolase): WBPaper00049020
- acr-5 (Acetylcholine receptor subunit alpha-type acr-5): WBPaper00060815 | enriched, WBPaper00065841
- add-1 (Adducin-related protein 1;Class II aldolase/adducin N-terminal domain-containing protein): WBPaper00040733
- ast-1 (Transcription factor ast-1): WBPaper00027206
- cam-1 (Tyrosine-protein kinase receptor cam-1): WBPaper00003851
- cank-26 (Cilia- and flagella-associated protein 157): WBPaper00024994 | enriched, WBPaper00061340
- ceh-30 (Homeobox protein ceh-30): WBPaper00060123 | enriched, WBPaper00061340
- cfi-1 (AT-rich interactive domain-containing protein cfi-1): WBPaper00005226 | enriched, WBPaper00061340; WBPaper00065841
- cho-1 (High-affinity choline transporter 1): WBPaper00049020
- deg-1 (Degenerin deg-1): WBPaper00002711 | enriched, WBPaper00065841
- egl-3 (Neuroendocrine convertase 2): WBPaper00004977 | enriched, WBPaper00061340
- exc-7 (RRM domain-containing protein): WBPaper00058767
- frpr-1 (putative G-protein coupled receptor frpr-1): WBPaper00062108
- frpr-16 (G-protein coupled receptors family 1 profile domain-containing protein): WBPaper00061871
- glc-3 (Ig-like domain-containing protein): WBPaper00060815 | enriched, WBPaper00065841
- glr-1 (Glutamate receptor 1): WBPaper00004567; WBPaper00002308; WBPaper00060815 | enriched, WBPaper00061340; WBPaper00065841
- glr-2 (Glutamate receptor 2): WBPaper00004567; WBPaper00024385; WBPaper00060815 | enriched, WBPaper00061340; WBPaper00065841
- glr-4 (GLutamate Receptor family (AMPA)): WBPaper00060815
- glr-5 (GLutamate Receptor family (AMPA)): WBPaper00004567 | enriched, WBPaper00065841
- grk-2 (G protein-coupled receptor kinase 2): WBPaper00053144
- grld-1 (RRM domain-containing protein): WBPaper00037743
- gur-3 (Gustatory receptor family protein 3): WBPaper00046411
- inx-6 (Innexin-6): WBPaper00034741
- kel-8 (BACK domain-containing protein;BTB domain-containing protein;Kelch-like protein 8): WBPaper00027017
- lgc-35 (Gamma-aminobutyric acid receptor subunit beta): WBPaper00046442
- lin-11 (Protein lin-11): WBPaper00060123 | enriched, WBPaper00061340; WBPaper00065841
- lin-41 (Protein lin-41): WBPaper00061922
- magi-1 (Guanylate kinase;Membrane-associated guanylate kinase, WW and PDZ domain-containing protein 2;PDZ domain-containing protein): WBPaper00032939; WBPaper00034656
- nmr-1 (LITAF domain-containing protein): WBPaper00004567; WBPaper00004836; WBPaper00060815 | enriched, WBPaper00065841
- nmr-2 (Ionotropic glutamate receptor C-terminal domain-containing protein;PBPe domain-containing protein): WBPaper00004567 | enriched, WBPaper00061340; WBPaper00065841
- pdf-2 (Pigment dispersing factor homolog pdf-2): WBPaper00035124
- pdfr-1 (Calcitonin receptor-like protein 1): WBPaper00041718
- rab-6.1 (Ras-related protein rab-6.1): WBPaper00049258
- rig-1 (neuRonal IGCAM): WBPaper00033047
- rig-5 (Ig-like domain-containing protein): WBPaper00033047 | enriched, WBPaper00061340; WBPaper00065841
- sax-3 (Protein sax-3): WBPaper00002997; WBPaper00060815
- srg-32 (Serpentine receptor class gamma): WBPaper00053510; WBPaper00060815 | enriched, WBPaper00065841
- tab-1 (Homeobox domain-containing protein): WBPaper00060123 | enriched, WBPaper00061340; WBPaper00065841
- tol-1 (TIR domain-containing protein): WBPaper00004692
- unc-103 (Cyclic nucleotide-binding domain-containing protein;Potassium voltage-gated channel unc-103): WBPaper00005799; WBPaper00027020
- unc-17 (Vesicular acetylcholine transporter unc-17): WBPaper00049020 | enriched, WBPaper00061340
- unc-3 (Transcription factor unc-3): WBPaper00049020 | enriched, WBPaper00061340; WBPaper00065841
- unc-42 (Homeobox protein unc-42): WBPaper00003555; WBPaper00049020; WBPaper00060123; 1 more | enriched, WBPaper00061340; WBPaper00065841
- unc-7 (Innexin;Innexin unc-7): WBPaper00034741
- unc-8 (Degenerin unc-8): WBPaper00002646
- unc-9 (Innexin;Innexin unc-9): WBPaper00034741
- zag-1 (Zinc finger E-box-binding homeobox protein zag-1): WBPaper00055360; WBPaper00060123

Genes expressed here: WBPaper00060123 (15):
ceh-100, ceh-18, ceh-21, ceh-38, ceh-39, ceh-41, ceh-44, ceh-48, ceh-58, ceh-74, ceh-82, ceh-88, ceh-89, nsy-7, vab-3

Genes expressed here: enriched, WBPaper00061340 (233):
F28E10.1 R05G6.10 msa-1 trpa-2 cdka-1 F10E7.9 ubh-2 Y59C2A.1 cyb-2.1 F32A7.8 K10C9.1 eri-6 his-41 ric-4 nssp-60 piit-1 R05D7.3 cah-4 unc-30 abts-3 T04F8.9 glb-32 F26G1.1 K08D8.5 C52A10.3
lin-2 str-39 sad-1 flp-22 chdp-1 frpr-3 rga-6 epg-5 marc-4 T28D6.4 dhs-11 F54E4.3 acy-1 C29H12.6 pdf-1 gnrr-5 nlf-1 dgtr-1 ser-6 nlp-82 ZK742.6 C17B7.9 htip-2 tba-1 mfsd-8.3
ric-19 ceh-31 agr-1 W05H12.1 nhr-6 Y53F4B.43 T07F10.5 frm-3 cnt-1 npr-23 idpp-3 Y32H12A.6 C54C6.7 flp-9 C14B4.2 mbl-1 his-35 F32B5.2 R07B1.11 unc-13 R04B3.2 F20D6.8 ZK131.11 casy-1 M03C11.1
T14G11.1 Y52B11A.20 D1046.16 col-35 lron-13 tbc-16 abts-1 flp-5 ric-3 K02E10.5 flp-2 gpr-158 R11A5.3 C01G5.25 lon-2 H41C03.2 K10C2.2 lgc-51 pghm-1 far-1 unc-38 F40G12.2 Y71F9B.13 nssp-64 fbxa-118
H04M03.3 H10D18.1 gpc-2 ncs-2 Y43B11AL.1 ctbp-1 fbxb-90 T10C6.15 T22B2.1 sto-4 ubh-1 cpx-1 C02B10.3 unc-10 pho-8 lido-15 Y113G7B.11 F45E1.1 his-37 rgef-1 dos-2 Y102A5C.2 Y57A10C.9 F15G9.1 Y110A2AL.4
nssp-23 max-1 cutl-26 F46G10.2 rgs-10 H01G02.3 nssp-1 hlh-12 hot-9 F35H12.6 nssp-81 C31H5.5 mrp-6 flp-20 unc-86 C14B1.3 nssp-41 ccdc-149 pbo-4 K08C9.5 his-62 Y73F8A.5 F20G2.5 F57B7.2 trk-1
ugt-59 lgc-56 bath-31 unc-1 unc-24 fozi-1 Y55B1BR.6 ben-1 W04A8.4 snt-4 acr-12 npr-26 F43C9.2 lgc-57 eva-1 fbxa-89 pgal-1 cdd-2 ZK742.4 C55B7.11 sbt-1 cmd-1 K05C4.8 W05E10.5 F46B6.2
mnr-1 fbxa-156 magu-3 atic-1 unc-76 snf-1 ZC487.1 rpm-1 ZK1010.10 W02C12.2 K08E7.6 Y48C3A.5 jnk-1 tsp-14 F22D3.4 pag-3 F36H1.11 twk-3 dsh-1 nlp-50 pod-1 F56F10.2 vhp-1 egl-21 inx-19
abu-10 nssp-82 twk-40 acr-24 nlp-21 pqn-18 Y54G11A.14 T10C6.7 H11E01.3 mdl-1 C09F5.3 kvs-3 F54B3.4 C04B4.4 gcy-19 C08G9.1 ncx-7 cutl-19 rpy-1 lad-2 Y38H6C.8 row-1 rgs-6 lron-3 rabi-1
fmi-1 T19D12.6 calf-1 jun-1 unc-53 deg-3 tag-180 jip-1

Genes expressed here: enriched, WBPaper00061340; WBPaper00065841 (54):
- T06F4.1 (uncharacterized protein)
- nssp-37 (Neuropeptide-Like Protein)
- rbf-1 (Rabphilin-1)
- E02A10.3 (EF-hand domain-containing protein)
- F09G8.5 (leucine-rich repeat domain-containing protein)
- npr-3 (Neuropeptide receptor 3)
- stg-2 (STarGazin (mammalian calcium channel) homolog)
- B0207.10 (uncharacterized protein)
- flp-14 (KHEYLRF-amide 4)
- mec-12 (Detyrosinated tubulin alpha-3 chain)
- F13E9.11 (uncharacterized protein)
- acc-4 (Acetylcholine-gated ion channel acc-4;Ligand-Gated ion Channel)
- lin-31 (Protein lin-31)
- F13H10.5 (glycerophosphocholine cholinephosphodiesterase)
- F07A5.4 (Olfactomedin-like domain-containing protein)
- ins-17 (Insulin-like peptide 17)
- gopc-1 (Golgi-associated PDZ and coiled-coil motif-containing protein)
- flp-6 (QQDSEVEREMM)
- nrx-1 (Neurexin-3-beta)
- F40A3.4 (Envelope glycoprotein N)
- egl-2 (Potassium voltage-gated channel protein eag)
- sol-2 (CUB domain-containing protein)
- snn-1 (ATP-grasp domain-containing protein)
- M04C7.3 (uncharacterized protein)
- mct-4 (MFS domain-containing protein;Major facilitator superfamily (MFS) profile domain-containing protein)
- neto-1 (CUB domain-containing protein)
- nssp-30 (AAI domain-containing protein)
- F23C8.13 (PDZ domain-containing protein)
- nssp-73 (Activin_recp domain-containing protein)
- R10F2.4 (RRP12-like protein)
- ntr-2 (Nematocin receptor 2)
- AH9.6 (uncharacterized protein)
- T02E1.8 (Ovule protein;uncharacterized protein)
- cha-1 (Choline O-acetyltransferase)
- frpr-13 (G-protein coupled receptors family 1 profile domain-containing protein)
- glb-29 (Globin domain-containing protein)
- ZK470.1 (Mpv17-like protein 2)
- W07A12.8 (DapB_N domain-containing protein)
- glb-24 (Globin domain-containing protein)
- ivd-1 (Isovaleryl-CoA dehydrogenase, mitochondrial)
- gfrl-1 (GDNF/GAS1 domain-containing protein)
- F42A9.9 (Protein with signal anchor)
- C26D10.6 (G protein)
- rnp-9 (RRM domain-containing protein)
- K07C11.7 (Calcineurin-like phosphoesterase domain-containing protein;UPF0046 protein K07C11.7)
- tbx-2 (T-box protein 2)
- Y47A7.2 (Venom polypeptide)
- gar-2 (G-protein coupled receptors family 1 profile domain-containing protein;Muscarinic acetylcholine receptor gar-2)
- sol-1 (Suppressor of lurcher protein 1)
- cpd-2 (Peptidase M14 domain-containing protein)
- F38G1.3 (Protein quiver)
- hot-4 (Homolog of Odr-2 (Two))
- M03F8.6 (Neur_chan_LBD domain-containing protein)
- ncam-1 (NCAM (neural cell adhesion molecule) homolog)

Genes expressed here: enriched, WBPaper00065841 (131):
- D1005.6 (Late embryogenesis abundant protein, LEA-14)
- ncx-2 (Calx-beta domain-containing protein;Sodium/calcium exchanger membrane region domain-containing protein)
- tyra-3 (G-protein coupled receptors family 1 profile domain-containing protein)
- twk-32 (Fibronectin type-III domain-containing protein)
- che-3 (Cytoplasmic dynein 2 heavy chain 1)
- nlp-13 (Neuropeptide-Like Protein)
- F48F5.2 (pseudo)
- nssp-91 (Neuropeptide-Like Protein)
- tkr-2 (G-protein coupled receptors family 1 profile domain-containing protein)
- H35B03.1 (START domain-containing protein)
- nlp-9 (Neuropeptide-Like Protein)
- K06H7.1 (uncharacterized protein)
- ten-1 (EGF-like domain-containing protein;Teneurin-1;Tox-GHH domain-containing protein)
- prmn-1 (PRoMiNin (5-transmembrane domain glycoprotein) homolog)
- K09F5.6 (Protein tincar)
- glb-11 (GLoBin related)
- ZC266.1 (G-protein coupled receptors family 1 profile domain-containing protein)
- F54G2.2 (pseudo)
- hst-3.2 (Sulfotransferase domain-containing protein)
- twk-13 (Potassium channel domain-containing protein)
- Y61A9LA.1 (Major facilitator superfamily (MFS) profile domain-containing protein)
- F44F4.15 (Ovule protein;uncharacterized protein)
- Y54G2A.16 (Inner membrane protein;uncharacterized protein)
- ZK813.4 (PARP catalytic domain-containing protein)
- dnj-25 (J domain-containing protein)
- lge-1 (Glycosyltransferase-like protein LARGE)
- flp-25 (FMRF-Like Peptide)
- tbc-8 (Rab GTPase-activating protein tbc-8)
- C05C12.6 (uncharacterized protein)
- cal-2 (EF-hand domain-containing protein)
- dpf-1 (Dipeptidyl peptidase family member 1)
- Y69A2AR.14 (pseudo)
- clh-2 (Chloride channel protein)
- lgc-10 (Neur_chan_LBD domain-containing protein)
- mgl-2 (G-protein coupled receptors family 3 profile domain-containing protein)
- frpr-10 (G-protein coupled receptors family 1 profile domain-containing protein)
- lgc-39 (Ligand-Gated ion Channel)
- nlp-1 (Neuropeptide-like protein 1)
- npr-19 (G-protein coupled receptors family 1 profile domain-containing protein)
- ZK154.1 (Apple domain-containing protein)
- clec-193 (C-type lectin domain-containing protein)
- frpr-21 (G-protein coupled receptors family 1 profile domain-containing protein)
- hlb-1 (Liprin-beta homolog)
- hpo-28 (Major sperm protein)
- T14B4.8 (ANAPC4_WD40 domain-containing protein;DPPIV_N domain-containing protein)
- sre-56 (Serpentine Receptor, class E (Epsilon))
- efn-4 (Ephrin-4)
- Y22D7AR.3 (Ovule protein)
- cdh-1 (Cadherin domain-containing protein)
- zig-5 (Zwei Ig domain protein zig-5)
- amx-3 (Amine oxidase domain-containing protein)
- arrd-5 (Arrestin C-terminal-like domain-containing protein)
- ZC581.9 (Protein kinase domain-containing protein)
- sra-11 (Serpentine receptor class alpha-11)
- AH9.4 (putative G-protein coupled receptor AH9.4)
- magu-2 (MAGUK p55 subfamily member 5)
- sprr-3 (G-protein coupled receptors family 1 profile domain-containing protein)
- F55C12.4 (uncharacterized protein)
- F55C12.16 (ncRNA)
- Y73B6BL.270 (uncharacterized protein)
- tkr-3 (G-protein coupled receptors family 1 profile domain-containing protein)
- dzpr-1 (C2H2-type domain-containing protein)
- Y52B11A.4 (GTP-binding protein GEM)
- unc-104 (Kinesin-like protein unc-104)
- M04B2.7 (uncharacterized protein)
- F48C5.2 (Apple domain-containing protein)
- npr-35 (G-protein coupled receptors family 1 profile domain-containing protein)
- K09E2.1 (VWFA domain-containing protein)
- B0207.9 (G_PROTEIN_RECEP_F1_2 domain-containing protein)
- Y65B4A.2 (Peptidase C1A papain C-terminal domain-containing protein)
- zmp-5 (Peptidase metallopeptidase domain-containing protein)
- nssp-18 (U-scoloptoxin(04)-)
- K04C2.3 (Nucleoporin;Nucleoporin NUP35)
- nssp-40 (Protein quiver)
- C07A4.2 (SCP domain-containing protein)
- Y77E11A.12 (GRAM domain-containing protein)
- F13H6.5 (G-protein coupled receptors family 1 profile domain-containing protein)
- srg-31 (Serpentine receptor class gamma-31)
- glb-10 (Globin domain-containing protein)
- egl-23 (Potassium channel domain-containing protein)
- ugt-57 (glucuronosyltransferase)
- npr-25 (G-protein coupled receptors family 1 profile domain-containing protein)
- glc-4 (Glutamate-gated ChLoride channel)
- sprr-1 (G-protein coupled receptors family 1 profile domain-containing protein)
- acs-12 (4-coumarate--CoA ligase 1-like)
- F57H12.5 (Tyrosine-protein phosphatase domain-containing protein)
- CD4.10 (ncRNA)
- npr-43 (G-protein coupled receptors family 1 profile domain-containing protein)
- F22F7.7 (Gamma-glutamylcyclotransferase;glutathione-specific gamma-glutamylcyclotransferase)
- linc-10 (ncRNA)
- faxc-2 (Failed axon connections homolog)
- maf-1 (Neural retina-specific leucine zipper protein)
- Y40B10A.9 (Lipase_GDSL domain-containing protein;Phospholipase B1, membrane-associated)
- mctp-1 (C2 domain-containing protein)
- nlp-10 (Neuropeptide-Like Protein)
- nssp-80 (Neuropeptide-Like Protein)
- mca-2 (Calcium-transporting ATPase)
- frpr-12 (G-protein coupled receptors family 1 profile domain-containing protein)
- elp-1 (Echinoderm microtubule-associated protein-like elp-1;HELP domain-containing protein)
- insc-1 (Protein inscuteable homologue C-terminal domain-containing protein)
- ZK616.1 (RRM domain-containing protein)
- hrde-4 (Protein hrde-4)
- dop-3 (Dopamine receptor 3)
- F59F5.5 (uncharacterized protein)
- B0207.2 (uncharacterized protein)
- F36H9.7 (UPAR/Ly6 domain-containing protein)
- frpr-8 (G-protein coupled receptors family 1 profile domain-containing protein)
- F49H12.4 (uncharacterized protein)
- prx-3 (Peroxisomal biogenesis factor 3)
- srab-12 (Serpentine Receptor, class AB (class A-like))
- cpna-4 (Copine C-terminal domain-containing protein)
- ZK1307.7 (G-protein coupled receptors family 1 profile domain-containing protein)
- F02A9.1 (uncharacterized protein)
- frpr-11 (G-protein coupled receptors family 1 profile domain-containing protein)
- C39F7.1 (HET domain-containing protein;uncharacterized protein)
- T19H5.4 (uncharacterized protein)
- Y22D7AR.12 (pseudo)
- plx-2 (Plexin-2)
- M04C7.4 (uncharacterized protein)
- C39D10.11 (SOCS box domain-containing protein)
- dyc-1 (Dystrophin-like protein 1)
- sprr-2 (Sex peptide receptor-related protein 2)
- nssp-28 (UPF0506 domain-containing protein)
- octr-1 (G-protein coupled receptors family 1 profile domain-containing protein)
- shw-1 (BTB domain-containing protein)
- npr-12 (G-protein coupled receptors family 1 profile domain-containing protein)
- F40H3.6 (ncRNA)
- kvs-5 (BTB domain-containing protein)
- R01H2.7 (Calsyntenin-1-like)
- nlp-14 (Neuropeptide-Like Protein)
- Y18H1A.18 (Ovule protein)
